Organism: Homo sapiens
Source: Harmonizome dataset Reactome Pathways 2024
Set type: pathway
Association: protein-pathway associations from curated pathways
Measurement: association by literature curation

Genes (32):
TINF2 H3-4 H2AJ H2BC5 TERF2IP H2AC18 H2AX H2BC9 H2AC20 H2AC4 TERF1 H2BC3 H2AC7 H2BC21 H2BC15 POT1 ACD H2BC12 H2BC1 H2AC6 H4C1 H2AC14 H2BC13 H2AB1 H2BC11
H2BC26 H2BC4 H2AZ2 H2BC17 TERF2 H2BC14 H2BC12L

Gene set: Packaging Of Telomere Ends
Link: https://reactome.org/PathwayBrowser/#/R-HSA-171306
